BIOCARTA_CELLCYCLE_PATHWAY
Rattus norvegicus, MSigDB C2, Enrichment Map gene sets

Note: members projected from human orthologs

Genes (21):
Rbl1, Ccnb1, Ccnd2, E2f1, Ccnd3, Cdkn2c, Cdk7, Cdc25a, Cdkn2a, Ccne1, Ccna1, Cdkn1a, Rb1, Cdkn2b, Ccnh, Cdk2, Cdk6, Cdk1, Cdkn1b, Ccnd1, Cdk4
